Organism: Mus musculus
Source: RegNetwork

Targets (2):
Ebf4, Itk

Regulator: Ebf3 (early B cell factor 3)
